Structure: ABarpappp
Species: Caenorhabditis elegans
Database: WormBase anatomy annotations
Description: embryonic cell
Identifier: WBbt:0006305
Parent terms: is a embryonic cell

Genes expressed here (4):
- egl-18 (Putative transcription factor egl-18): WBPaper00004833
- hcp-3 (Histone H3-like centromeric protein hcp-3): uncertain, WBPaper00005281
- hlh-2 (Helix-loop-helix protein hlh-2): WBPaper00002826
- elt-6 (Transcription factor elt-6): WBPaper00040986; WBPaper00004833

Genes expressed here: WBPaper00040986 (22):
sma-9, glp-1, C25D7.10, sup-37, pbrm-1, egl-27, ceh-41, nfyb-1, tbx-9, saeg-2, moe-3, lin-26, T22C8.3, R144.3, rbm-26, ref-1, nhr-25, myrf-2, nhr-171, dpl-1, ceh-21, dhhc-10
